# spermatogenic failure

Organism: Homo sapiens
Source: DISEASES (Jensen lab), knowledge channel; confidence from 1 to 5

A male infertility characterized by disruption of the process of sperm development from diploid cells into mature haploid spermatozoa.

Genes annotated directly (2):
- DPY19L2 (dpy-19 like 2): confidence 5, MedlinePlus
- AURKC (aurora kinase C): confidence 5, MedlinePlus

Identifier: DOID:0111910
Synonyms: SPGF
Parent terms: is a male infertility
Child terms with annotated genes: spermatogenic failure 5 (1); male infertility due to globozoospermia (1)
